# neurotransmitter receptor transport, endosome to postsynaptic membrane

Organism: Xenopus tropicalis
Source: Gene Ontology annotations
Aspect: biological process
Evidence codes: IBA biological aspect of ancestor

The directed movement of neurotransmitter receptor from the postsynaptic endosome to the postsynaptic membrane in transport vesicles.

Genes annotated directly: involved in, IBA (7):
grip1 lrrc1 rab11a erbin scrib lrrc7 grip2

Identifier: GO:0098887
Parent terms: is a neurotransmitter receptor transport to postsynaptic membrane; is a neurotransmitter receptor transport, endosome to plasma membrane
